microRNA set: Toll-like Receptor Cascades
Species: Homo sapiens
Database: miEAA, miRPathDB Reactome mature

microRNAs (24):
- hsa-miR-125a-5p
- hsa-miR-892b
- hsa-miR-200b-3p
- hsa-miR-5696
- hsa-miR-21-5p
- hsa-miR-2054
- hsa-miR-653-5p
- hsa-miR-130a-3p
- hsa-miR-493-3p
- hsa-miR-29a-3p
- hsa-miR-429
- hsa-miR-146a-5p
- hsa-miR-106a-5p
- hsa-miR-29b-3p
- hsa-miR-34a-5p
- hsa-miR-668-3p
- hsa-miR-3152-3p
- hsa-miR-200c-3p
- hsa-miR-146b-5p
- hsa-miR-9-3p
- hsa-miR-6716-5p
- hsa-miR-624-5p
- hsa-miR-6760-5p
- hsa-miR-451a
